Organism: Arabidopsis thaliana
Source: Gene Ontology annotations
Aspect: biological process
Evidence codes: IGI genetic interaction; IMP mutant phenotype

Genes annotated directly (3):
- AT2G01440 (DEAD/DEAH box RNA helicase family protein): acts upstream of or within, IMP PMID:26462909
- MSH1 (MUTL protein homolog 1): acts upstream of or within, IGI with RECA3 PMID:20139171; IMP PMID:8776901
- RECA3 (RECA homolog 3): acts upstream of or within, IGI with MSH1 PMID:20139171

GO term: mitochondrion DNA recombination
Any DNA recombination that takes place in mitochondrion.
Identifier: GO:1905951
Synonyms: DNA recombination in mitochondria
Parent terms: is a DNA recombination; is a mitochondrial DNA metabolic process
